regulation of G1/S transition of mitotic cell cycle (GO:2000045)
Homo sapiens, miEAA, GO Annotations indirect mature

microRNAs (1116):
hsa-miR-302c-3p, hsa-miR-6890-3p, hsa-miR-564, hsa-miR-548am-5p, hsa-miR-4257, hsa-miR-1287-5p, hsa-miR-664b-3p, hsa-miR-423-5p, hsa-miR-6130, hsa-miR-3916, hsa-miR-4757-5p, hsa-miR-4295, hsa-miR-4774-5p, hsa-miR-125b-5p, hsa-miR-589-5p, hsa-miR-4292, hsa-miR-1827, hsa-miR-1295a, hsa-miR-1301-3p, hsa-miR-144-3p, hsa-miR-95-3p, hsa-miR-122-5p, hsa-miR-153-3p, hsa-miR-6758-5p, hsa-miR-6124,
hsa-miR-4434, hsa-miR-6726-5p, hsa-miR-302f, hsa-miR-4784, hsa-miR-3125, hsa-miR-3679-5p, hsa-miR-6134, hsa-miR-544b, hsa-miR-27b-3p, hsa-miR-602, hsa-miR-1266-5p, hsa-miR-4667-5p, hsa-miR-3140-5p, hsa-miR-6742-3p, hsa-miR-6129, hsa-miR-519e-3p, hsa-miR-4695-3p, hsa-miR-221-3p, hsa-miR-4654, hsa-miR-6847-5p, hsa-miR-2467-5p, hsa-miR-196b-5p, hsa-miR-544a, hsa-miR-6514-5p, hsa-miR-6747-3p,
hsa-miR-6885-5p, hsa-miR-548v, hsa-miR-30a-5p, hsa-miR-6851-5p, hsa-miR-6874-5p, hsa-miR-4474-3p, hsa-miR-643, hsa-miR-520d-3p, hsa-miR-3176, hsa-miR-29a-3p, hsa-miR-10a-5p, hsa-miR-4717-3p, hsa-miR-4705, hsa-miR-548j-3p, hsa-miR-146b-5p, hsa-miR-651-3p, hsa-miR-16-5p, hsa-miR-4282, hsa-miR-4681, hsa-miR-507, hsa-miR-553, hsa-miR-6872-5p, hsa-miR-5088-3p, hsa-miR-124-3p, hsa-miR-1908-5p,
hsa-miR-4675, hsa-miR-92a-3p, hsa-miR-6772-5p, hsa-miR-4672, hsa-miR-539-3p, hsa-miR-5192, hsa-miR-2116-5p, hsa-miR-5701, hsa-miR-4676-3p, hsa-miR-9-3p, hsa-miR-519c-5p, hsa-miR-425-3p, hsa-miR-6888-5p, hsa-miR-429, hsa-miR-4277, hsa-miR-6088, hsa-miR-6128, hsa-miR-4750-3p, hsa-miR-6783-5p, hsa-miR-6807-5p, hsa-miR-6813-5p, hsa-miR-187-5p, hsa-miR-6869-5p, hsa-miR-548u, hsa-miR-526b-3p,
hsa-miR-4517, hsa-miR-4464, hsa-miR-4743-3p, hsa-miR-126-3p, hsa-miR-4255, hsa-let-7i-3p, hsa-miR-8082, hsa-miR-335-5p, hsa-miR-619-3p, hsa-miR-5572, hsa-miR-1304-3p, hsa-miR-6879-5p, hsa-miR-6730-5p, hsa-miR-6511a-5p, hsa-miR-4291, hsa-let-7e-5p, hsa-miR-6862-3p, hsa-miR-483-5p, hsa-miR-6516-5p, hsa-miR-4489, hsa-miR-1299, hsa-miR-135b-3p, hsa-miR-148b-3p, hsa-miR-525-3p, hsa-miR-605-3p,
hsa-miR-588, hsa-miR-8078, hsa-miR-7156-5p, hsa-miR-3944-5p, hsa-miR-3130-3p, hsa-miR-6891-5p, hsa-miR-630, hsa-miR-132-3p, hsa-miR-1180-5p, hsa-miR-1976, hsa-miR-4659a-3p, hsa-miR-4732-3p, hsa-miR-5581-3p, hsa-miR-206, hsa-miR-7151-5p, hsa-miR-6127, hsa-miR-6783-3p, hsa-miR-7855-5p, hsa-miR-3182, hsa-miR-4533, hsa-miR-34c-5p, hsa-miR-6748-3p, hsa-miR-17-3p, hsa-miR-211-3p, hsa-miR-548as-3p,
hsa-miR-8485, hsa-miR-1184, hsa-miR-4656, hsa-miR-6866-5p, hsa-miR-4787-5p, hsa-miR-5006-3p, hsa-miR-199b-3p, hsa-miR-6887-3p, hsa-miR-6876-3p, hsa-miR-548x-3p, hsa-let-7c-5p, hsa-miR-3144-5p, hsa-miR-4284, hsa-miR-96-5p, hsa-miR-22-3p, hsa-miR-4268, hsa-let-7a-3p, hsa-miR-186-5p, hsa-miR-938, hsa-miR-450a-2-3p, hsa-miR-212-5p, hsa-miR-2681-5p, hsa-miR-6802-5p, hsa-miR-302c-5p, hsa-miR-193a-3p,
hsa-miR-6760-5p, hsa-miR-455-5p, hsa-miR-6074, hsa-miR-6823-5p, hsa-miR-656-3p, hsa-miR-221-5p, hsa-miR-4659b-3p, hsa-miR-548a-5p, hsa-miR-208b-3p, hsa-miR-555, hsa-miR-3689c, hsa-miR-4643, hsa-miR-6750-5p, hsa-miR-6884-5p, hsa-miR-34c-3p, hsa-miR-6812-5p, hsa-miR-4316, hsa-miR-937-5p, hsa-miR-30d-5p, hsa-miR-5703, hsa-miR-200b-3p, hsa-miR-519a-3p, hsa-miR-3158-3p, hsa-miR-6077, hsa-miR-193b-3p,
hsa-miR-449b-3p, hsa-miR-1225-3p, hsa-miR-6079, hsa-miR-1265, hsa-miR-6732-5p, hsa-miR-4677-5p, hsa-miR-519c-3p, hsa-miR-4793-3p, hsa-miR-3131, hsa-miR-342-3p, hsa-miR-296-3p, hsa-miR-4728-5p, hsa-miR-572, hsa-miR-30c-2-3p, hsa-miR-374a-5p, hsa-miR-942-5p, hsa-miR-1260b, hsa-miR-4729, hsa-miR-31-5p, hsa-miR-4770, hsa-miR-7109-5p, hsa-miR-6787-3p, hsa-miR-4283, hsa-miR-548bb-5p, hsa-miR-6805-5p,
hsa-miR-548z, hsa-miR-6738-3p, hsa-miR-802, hsa-miR-585-5p, hsa-miR-5010-5p, hsa-let-7f-1-3p, hsa-miR-6503-5p, hsa-miR-320a-3p, hsa-miR-4723-3p, hsa-miR-6776-5p, hsa-miR-3192-5p, hsa-miR-449b-5p, hsa-miR-6730-3p, hsa-miR-503-3p, hsa-miR-4740-3p, hsa-miR-4685-5p, hsa-miR-548e-3p, hsa-miR-196a-3p, hsa-miR-548ap-3p, hsa-miR-2467-3p, hsa-miR-567, hsa-miR-6780b-5p, hsa-miR-216a-3p, hsa-miR-522-5p, hsa-miR-4537,
hsa-miR-4436a, hsa-miR-892c-5p, hsa-miR-6799-5p, hsa-miR-505-5p, hsa-miR-4500, hsa-miR-339-5p, hsa-miR-877-3p, hsa-miR-1288-3p, hsa-miR-6820-5p, hsa-miR-99a-5p, hsa-miR-214-5p, hsa-miR-409-3p, hsa-miR-4329, hsa-miR-519d-3p, hsa-miR-215-5p, hsa-miR-644a, hsa-miR-3150a-3p, hsa-miR-212-3p, hsa-miR-26b-5p, hsa-miR-559, hsa-miR-526b-5p, hsa-miR-665, hsa-miR-423-3p, hsa-miR-875-3p, hsa-miR-548ap-5p,
hsa-miR-765, hsa-miR-6837-5p, hsa-miR-342-5p, hsa-miR-5186, hsa-miR-216a-5p, hsa-miR-6770-3p, hsa-miR-194-5p, hsa-miR-181d-5p, hsa-miR-873-3p, hsa-miR-4504, hsa-miR-6855-5p, hsa-miR-548c-3p, hsa-miR-920, hsa-miR-6752-3p, hsa-miR-3160-3p, hsa-miR-3920, hsa-miR-7153-5p, hsa-miR-515-5p, hsa-miR-3659, hsa-miR-4278, hsa-miR-365b-3p, hsa-miR-4501, hsa-miR-579-3p, hsa-miR-4632-5p, hsa-miR-8089,
hsa-miR-3672, hsa-miR-6779-5p, hsa-miR-4476, hsa-miR-6820-3p, hsa-miR-128-3p, hsa-miR-548ak, hsa-miR-302d-3p, hsa-miR-30e-5p, hsa-miR-3652, hsa-miR-520e-3p, hsa-miR-520c-3p, hsa-miR-650, hsa-miR-7161-5p, hsa-miR-1825, hsa-miR-6827-5p, hsa-miR-181b-5p, hsa-miR-3714, hsa-miR-7-5p, hsa-miR-1294, hsa-miR-6785-5p, hsa-let-7d-5p, hsa-miR-7160-5p, hsa-miR-4327, hsa-miR-520f-3p, hsa-miR-30d-3p,
hsa-miR-92b-5p, hsa-miR-7705, hsa-miR-4467, hsa-miR-4649-3p, hsa-miR-570-5p, hsa-miR-4718, hsa-miR-6778-5p, hsa-miR-6830-5p, hsa-miR-671-5p, hsa-miR-548n, hsa-miR-488-3p, hsa-miR-30c-1-3p, hsa-miR-518f-5p, hsa-miR-1264, hsa-miR-3665, hsa-miR-3613-5p, hsa-miR-340-3p, hsa-miR-524-5p, hsa-miR-7844-5p, hsa-miR-320d, hsa-miR-5583-3p, hsa-miR-8063, hsa-miR-6836-5p, hsa-miR-148a-3p, hsa-miR-9500,
hsa-miR-23b-3p, hsa-miR-222-3p, hsa-miR-7109-3p, hsa-miR-4534, hsa-miR-133a-3p, hsa-miR-3605-5p, hsa-miR-4499, hsa-miR-3689b-3p, hsa-miR-664a-3p, hsa-miR-129-5p, hsa-miR-101-3p, hsa-miR-558, hsa-miR-2277-3p, hsa-miR-5696, hsa-miR-19b-3p, hsa-miR-4260, hsa-miR-4324, hsa-miR-208a-3p, hsa-miR-5692a, hsa-miR-8060, hsa-miR-6886-3p, hsa-miR-3615, hsa-miR-940, hsa-miR-381-3p, hsa-miR-6089,
hsa-miR-3914, hsa-miR-185-3p, hsa-miR-4778-3p, hsa-miR-6836-3p, hsa-miR-509-5p, hsa-miR-3194-3p, hsa-miR-6721-5p, hsa-miR-376a-2-5p, hsa-miR-4779, hsa-miR-3139, hsa-miR-205-5p, hsa-miR-3678-3p, hsa-miR-6749-5p, hsa-miR-1197, hsa-miR-6728-3p, hsa-miR-4650-3p, hsa-miR-330-3p, hsa-miR-4478, hsa-miR-6512-5p, hsa-miR-6854-5p, hsa-miR-30c-5p, hsa-miR-1182, hsa-miR-6507-3p, hsa-miR-548au-5p, hsa-miR-5196-5p,
hsa-miR-103a-3p, hsa-miR-196a-5p, hsa-miR-642a-3p, hsa-miR-548h-3p, hsa-miR-7106-5p, hsa-let-7i-5p, hsa-miR-512-5p, hsa-miR-373-5p, hsa-miR-548ay-5p, hsa-miR-6793-3p, hsa-miR-509-3-5p, hsa-miR-1205, hsa-miR-3616-3p, hsa-miR-6071, hsa-miR-708-5p, hsa-miR-4648, hsa-miR-6875-3p, hsa-miR-1288-5p, hsa-miR-8066, hsa-miR-526a-5p, hsa-miR-21-5p, hsa-miR-4708-3p, hsa-miR-302e, hsa-miR-1249-5p, hsa-miR-19b-2-5p,
hsa-miR-6745, hsa-miR-519b-3p, hsa-miR-7977, hsa-miR-6801-5p, hsa-miR-4418, hsa-miR-328-3p, hsa-miR-1251-3p, hsa-miR-6788-5p, hsa-miR-3937, hsa-miR-4458, hsa-miR-3679-3p, hsa-miR-520g-3p, hsa-miR-4653-3p, hsa-miR-6744-3p, hsa-miR-4748, hsa-miR-548as-5p, hsa-miR-6859-5p, hsa-miR-2117, hsa-miR-5584-5p, hsa-let-7b-5p, hsa-miR-3191-3p, hsa-miR-4690-3p, hsa-miR-8087, hsa-miR-19a-5p, hsa-miR-570-3p,
hsa-miR-3117-5p, hsa-miR-6501-3p, hsa-miR-6790-5p, hsa-miR-6829-5p, hsa-miR-6798-5p, hsa-miR-452-5p, hsa-miR-4311, hsa-miR-519e-5p, hsa-miR-548av-3p, hsa-miR-24-3p, hsa-miR-6825-5p, hsa-miR-1260a, hsa-miR-4531, hsa-miR-556-3p, hsa-miR-29b-3p, hsa-miR-6795-5p, hsa-miR-372-3p, hsa-miR-670-5p, hsa-miR-3129-3p, hsa-miR-20b-5p, hsa-miR-520b-3p, hsa-miR-5571-5p, hsa-miR-302b-3p, hsa-miR-33b-3p, hsa-miR-516b-3p,
hsa-miR-3140-3p, hsa-miR-424-3p, hsa-miR-936, hsa-miR-4720-5p, hsa-miR-6876-5p, hsa-miR-4472, hsa-miR-30b-5p, hsa-miR-5191, hsa-miR-6790-3p, hsa-miR-25-3p, hsa-miR-155-5p, hsa-miR-204-5p, hsa-miR-1537-5p, hsa-miR-548ah-3p, hsa-miR-5591-5p, hsa-miR-6889-5p, hsa-miR-3680-3p, hsa-miR-543, hsa-miR-3663-3p, hsa-miR-6796-3p, hsa-miR-3910, hsa-miR-145-5p, hsa-miR-22-5p, hsa-miR-3618, hsa-miR-195-5p,
hsa-miR-548b-5p, hsa-miR-615-3p, hsa-miR-3976, hsa-miR-584-5p, hsa-miR-2115-5p, hsa-miR-6735-5p, hsa-miR-320c, hsa-miR-539-5p, hsa-miR-4512, hsa-miR-1185-5p, hsa-miR-18a-5p, hsa-miR-6816-5p, hsa-miR-4665-5p, hsa-miR-6722-3p, hsa-miR-188-3p, hsa-miR-6840-3p, hsa-miR-4689, hsa-miR-6763-5p, hsa-miR-3185, hsa-miR-6829-3p, hsa-miR-15a-5p, hsa-miR-4716-3p, hsa-miR-1277-5p, hsa-miR-4701-5p, hsa-miR-3667-3p,
hsa-miR-181a-2-3p, hsa-miR-3664-3p, hsa-miR-4700-3p, hsa-miR-548s, hsa-miR-329-5p, hsa-miR-2909, hsa-let-7a-5p, hsa-miR-3975, hsa-miR-523-5p, hsa-miR-744-5p, hsa-miR-503-5p, hsa-miR-6878-5p, hsa-miR-6822-5p, hsa-miR-30a-3p, hsa-miR-3688-5p, hsa-miR-548y, hsa-miR-6515-5p, hsa-miR-3529-3p, hsa-miR-1322, hsa-miR-363-3p, hsa-miR-324-5p, hsa-miR-6740-5p, hsa-miR-4525, hsa-miR-7156-3p, hsa-miR-4691-5p,
hsa-miR-2276-3p, hsa-miR-3617-5p, hsa-miR-199a-5p, hsa-miR-548au-3p, hsa-miR-6861-5p, hsa-miR-4633-3p, hsa-miR-5584-3p, hsa-miR-7852-3p, hsa-miR-548j-5p, hsa-miR-6753-5p, hsa-miR-375-3p, hsa-miR-877-5p, hsa-miR-1185-1-3p, hsa-miR-3611, hsa-miR-4642, hsa-miR-98-3p, hsa-miR-520d-5p, hsa-miR-504-3p, hsa-miR-33a-5p, hsa-miR-1179, hsa-miR-1237-5p, hsa-miR-3689d, hsa-miR-3170, hsa-miR-4719, hsa-miR-219b-5p,
hsa-miR-4447, hsa-miR-887-5p, hsa-miR-6734-3p, hsa-miR-6743-5p, hsa-miR-107, hsa-miR-6132, hsa-miR-363-5p, hsa-miR-515-3p, hsa-miR-19b-1-5p, hsa-miR-6806-3p, hsa-miR-6787-5p, hsa-miR-6737-5p, hsa-miR-571, hsa-miR-6865-3p, hsa-miR-4267, hsa-miR-548bb-3p, hsa-miR-548ab, hsa-miR-203a-3p, hsa-miR-613, hsa-let-7g-3p, hsa-miR-153-5p, hsa-miR-4716-5p, hsa-miR-1224-3p, hsa-miR-4640-5p, hsa-miR-6789-5p,
hsa-miR-152-3p, hsa-miR-4435, hsa-miR-8065, hsa-miR-6813-3p, hsa-miR-3180, hsa-miR-4287, hsa-miR-6777-3p, hsa-miR-609, hsa-miR-1275, hsa-miR-582-5p, hsa-miR-4644, hsa-miR-4273, hsa-miR-522-3p, hsa-miR-6828-5p, hsa-miR-374b-5p, hsa-miR-7114-3p, hsa-miR-485-5p, hsa-miR-4999-5p, hsa-miR-1256, hsa-miR-326, hsa-miR-4436b-3p, hsa-miR-4723-5p, hsa-miR-6781-5p, hsa-miR-4523, hsa-miR-378a-3p,
hsa-miR-576-3p, hsa-miR-513c-5p, hsa-miR-127-5p, hsa-miR-371b-5p, hsa-miR-7107-3p, hsa-miR-4510, hsa-miR-615-5p, hsa-miR-4303, hsa-miR-198, hsa-miR-506-5p, hsa-miR-367-5p, hsa-miR-548ba, hsa-miR-4684-5p, hsa-miR-33a-3p, hsa-miR-5702, hsa-miR-370-3p, hsa-miR-3133, hsa-miR-3912-5p, hsa-miR-6133, hsa-miR-6880-5p, hsa-miR-3126-3p, hsa-miR-4670-3p, hsa-miR-548d-3p, hsa-miR-125a-5p, hsa-miR-4768-5p,
hsa-miR-4319, hsa-miR-6804-3p, hsa-miR-4454, hsa-miR-4704-3p, hsa-miR-298, hsa-miR-6833-3p, hsa-miR-1248, hsa-miR-378a-5p, hsa-miR-4755-5p, hsa-miR-6734-5p, hsa-miR-642b-3p, hsa-miR-590-3p, hsa-miR-149-3p, hsa-miR-4265, hsa-miR-939-5p, hsa-miR-6769b-3p, hsa-miR-6803-5p, hsa-miR-98-5p, hsa-miR-34b-3p, hsa-miR-300, hsa-miR-4528, hsa-miR-6751-5p, hsa-miR-516a-3p, hsa-miR-7-1-3p, hsa-miR-548t-5p,
hsa-miR-518d-5p, hsa-miR-6808-5p, hsa-miR-545-5p, hsa-miR-626, hsa-miR-191-3p, hsa-miR-6893-5p, hsa-miR-7110-5p, hsa-miR-6499-3p, hsa-miR-15b-5p, hsa-miR-7845-5p, hsa-miR-6769a-5p, hsa-miR-6769b-5p, hsa-miR-4446-3p, hsa-miR-3692-5p, hsa-miR-4328, hsa-miR-3912-3p, hsa-miR-4694-3p, hsa-miR-1226-5p, hsa-miR-6872-3p, hsa-miR-3135b, hsa-miR-520a-3p, hsa-miR-561-5p, hsa-miR-6803-3p, hsa-miR-6752-5p, hsa-miR-151b,
hsa-miR-4527, hsa-miR-4725-3p, hsa-miR-6842-5p, hsa-miR-876-3p, hsa-miR-6831-5p, hsa-miR-548ag, hsa-miR-4698, hsa-miR-106b-3p, hsa-miR-185-5p, hsa-miR-92b-3p, hsa-miR-654-3p, hsa-miR-224-3p, hsa-miR-4781-3p, hsa-miR-5001-3p, hsa-miR-4451, hsa-miR-331-3p, hsa-miR-4306, hsa-miR-5008-5p, hsa-miR-7704, hsa-miR-891a-3p, hsa-miR-520f-5p, hsa-miR-519b-5p, hsa-miR-3175, hsa-miR-548aq-5p, hsa-miR-6868-5p,
hsa-miR-5694, hsa-miR-3646, hsa-miR-4276, hsa-miR-382-3p, hsa-miR-1233-5p, hsa-miR-138-2-3p, hsa-miR-6878-3p, hsa-miR-6846-5p, hsa-miR-520h, hsa-miR-4790-5p, hsa-miR-759, hsa-miR-3202, hsa-miR-4520-5p, hsa-miR-146a-5p, hsa-miR-4289, hsa-miR-1909-3p, hsa-miR-5685, hsa-miR-432-3p, hsa-miR-4741, hsa-miR-421, hsa-miR-345-3p, hsa-miR-150-5p, hsa-miR-645, hsa-miR-302a-3p, hsa-let-7f-2-3p,
hsa-miR-4254, hsa-miR-574-5p, hsa-miR-412-3p, hsa-miR-197-3p, hsa-let-7b-3p, hsa-miR-6873-3p, hsa-miR-5583-5p, hsa-miR-548c-5p, hsa-miR-6856-5p, hsa-miR-6796-5p, hsa-miR-122b-5p, hsa-miR-3158-5p, hsa-miR-5681a, hsa-miR-548aq-3p, hsa-miR-767-3p, hsa-miR-548ae-5p, hsa-miR-19a-3p, hsa-miR-889-3p, hsa-miR-362-3p, hsa-miR-581, hsa-miR-623, hsa-miR-4700-5p, hsa-miR-492, hsa-miR-3179, hsa-miR-4305,
hsa-miR-1304-5p, hsa-miR-4301, hsa-miR-6817-3p, hsa-miR-2355-5p, hsa-miR-6810-5p, hsa-miR-329-3p, hsa-miR-873-5p, hsa-miR-548o-5p, hsa-let-7a-2-3p, hsa-miR-4658, hsa-miR-4799-3p, hsa-miR-5698, hsa-miR-611, hsa-miR-4281, hsa-miR-7111-5p, hsa-miR-4322, hsa-miR-6791-5p, hsa-miR-6873-5p, hsa-miR-367-3p, hsa-miR-4768-3p, hsa-miR-490-3p, hsa-miR-561-3p, hsa-miR-192-5p, hsa-miR-4429, hsa-miR-616-5p,
hsa-miR-7843-5p, hsa-miR-6883-5p, hsa-miR-30e-3p, hsa-miR-3675-5p, hsa-miR-6748-5p, hsa-miR-6766-5p, hsa-miR-1200, hsa-miR-3156-3p, hsa-miR-328-5p, hsa-miR-151a-5p, hsa-miR-6864-3p, hsa-miR-524-3p, hsa-miR-5000-3p, hsa-miR-6510-3p, hsa-miR-6784-3p, hsa-miR-3148, hsa-miR-4488, hsa-miR-1-3p, hsa-miR-4490, hsa-miR-4722-3p, hsa-miR-548ar-5p, hsa-miR-5693, hsa-miR-639, hsa-miR-4673, hsa-miR-552-5p,
hsa-miR-205-3p, hsa-miR-3128, hsa-miR-4430, hsa-miR-186-3p, hsa-miR-3190-3p, hsa-miR-7113-5p, hsa-miR-26a-5p, hsa-miR-4270, hsa-miR-5682, hsa-miR-493-5p, hsa-miR-211-5p, hsa-miR-1290, hsa-miR-1276, hsa-miR-26b-3p, hsa-miR-4763-3p, hsa-miR-34a-5p, hsa-miR-520c-5p, hsa-miR-223-3p, hsa-miR-7107-5p, hsa-miR-545-3p, hsa-miR-449a, hsa-miR-6722-5p, hsa-miR-203a-5p, hsa-miR-96-3p, hsa-miR-6792-3p,
hsa-miR-340-5p, hsa-miR-548l, hsa-miR-548ac, hsa-miR-6887-5p, hsa-miR-8081, hsa-miR-448, hsa-miR-578, hsa-miR-548t-3p, hsa-miR-143-5p, hsa-miR-1909-5p, hsa-miR-324-3p, hsa-miR-3686, hsa-miR-4688, hsa-miR-3147, hsa-miR-6828-3p, hsa-miR-548ad-5p, hsa-miR-4441, hsa-miR-4652-5p, hsa-miR-4769-5p, hsa-miR-1343-5p, hsa-miR-1972, hsa-miR-1231, hsa-miR-1206, hsa-miR-605-5p, hsa-miR-4777-5p,
hsa-miR-6832-5p, hsa-miR-6882-3p, hsa-miR-299-5p, hsa-miR-6870-3p, hsa-miR-3928-5p, hsa-miR-4279, hsa-miR-6858-5p, hsa-miR-4505, hsa-miR-93-5p, hsa-miR-20a-5p, hsa-miR-6765-3p, hsa-miR-3620-3p, hsa-miR-3926, hsa-miR-6821-3p, hsa-miR-3613-3p, hsa-miR-6824-5p, hsa-miR-218-5p, hsa-miR-6090, hsa-miR-557, hsa-miR-6727-3p, hsa-miR-28-5p, hsa-miR-4726-5p, hsa-miR-493-3p, hsa-miR-218-2-3p, hsa-miR-1343-3p,
hsa-miR-139-5p, hsa-miR-892c-3p, hsa-miR-190a-5p, hsa-miR-323a-3p, hsa-miR-1226-3p, hsa-miR-4663, hsa-miR-6778-3p, hsa-miR-4732-5p, hsa-miR-7151-3p, hsa-miR-4721, hsa-miR-106a-5p, hsa-miR-576-5p, hsa-miR-4290, hsa-miR-7157-5p, hsa-miR-3149, hsa-miR-1273h-5p, hsa-miR-4773, hsa-miR-548g-3p, hsa-miR-548ah-5p, hsa-miR-320b, hsa-miR-3927-3p, hsa-miR-518e-5p, hsa-miR-5195-3p, hsa-miR-7854-3p, hsa-miR-3662,
hsa-miR-4271, hsa-miR-4667-3p, hsa-miR-6866-3p, hsa-miR-3164, hsa-miR-450b-5p, hsa-miR-4645-5p, hsa-miR-6513-3p, hsa-miR-6750-3p, hsa-miR-17-5p, hsa-miR-1267, hsa-miR-6753-3p, hsa-miR-642b-5p, hsa-miR-3196, hsa-miR-499a-5p, hsa-miR-4455, hsa-miR-4666a-3p, hsa-miR-548ai, hsa-miR-1303, hsa-miR-377-3p, hsa-miR-200c-3p, hsa-miR-3668, hsa-miR-30b-3p, hsa-miR-548h-5p, hsa-let-7g-5p, hsa-miR-323a-5p,
hsa-miR-365a-3p, hsa-miR-6761-5p, hsa-miR-7974, hsa-miR-6795-3p, hsa-miR-1250-3p, hsa-miR-182-5p, hsa-miR-6765-5p, hsa-miR-3152-3p, hsa-miR-92a-1-5p, hsa-miR-637, hsa-miR-4518, hsa-miR-1307-3p, hsa-miR-3929, hsa-miR-4731-5p, hsa-miR-106b-5p, hsa-miR-888-3p, hsa-miR-4724-5p, hsa-miR-6893-3p, hsa-miR-6814-3p, hsa-miR-7110-3p, hsa-miR-506-3p, hsa-miR-199a-3p, hsa-miR-3973, hsa-miR-6754-5p, hsa-miR-10b-5p,
hsa-miR-1207-5p, hsa-miR-3188, hsa-miR-222-5p, hsa-miR-92a-2-5p, hsa-miR-143-3p, hsa-miR-3150b-3p, hsa-miR-641, hsa-miR-3658, hsa-miR-4668-5p, hsa-miR-6756-5p, hsa-miR-548d-5p, hsa-miR-548aa, hsa-miR-1296-5p, hsa-miR-885-3p, hsa-miR-4300, hsa-miR-3609, hsa-miR-425-5p, hsa-miR-583, hsa-miR-1247-3p, hsa-miR-345-5p, hsa-miR-142-3p, hsa-miR-6780a-5p, hsa-miR-433-3p, hsa-miR-147a, hsa-miR-624-3p,
hsa-miR-148a-5p, hsa-miR-6870-5p, hsa-miR-135a-5p, hsa-miR-3173-3p, hsa-miR-7162-5p, hsa-miR-6500-5p, hsa-miR-1911-3p, hsa-miR-6815-5p, hsa-miR-376a-5p, hsa-miR-758-5p, hsa-miR-4446-5p, hsa-miR-188-5p, hsa-miR-1293, hsa-miR-3187-3p, hsa-miR-548i, hsa-miR-6777-5p, hsa-miR-6865-5p, hsa-miR-6867-5p, hsa-miR-548az-5p, hsa-miR-4462, hsa-miR-6848-5p, hsa-miR-181c-5p, hsa-miR-4766-3p, hsa-miR-9-5p, hsa-miR-8084,
hsa-miR-335-3p, hsa-miR-4699-5p, hsa-miR-451a, hsa-miR-484, hsa-miR-589-3p, hsa-miR-7162-3p, hsa-miR-6818-5p, hsa-miR-33b-5p, hsa-miR-1229-3p, hsa-miR-93-3p, hsa-miR-6759-5p, hsa-miR-4685-3p, hsa-miR-657, hsa-miR-3129-5p, hsa-miR-1252-5p, hsa-miR-4483, hsa-miR-23a-5p, hsa-miR-4516, hsa-miR-3689a-3p, hsa-miR-6791-3p, hsa-miR-3143, hsa-miR-7111-3p, hsa-miR-7-2-3p, hsa-miR-548ae-3p, hsa-miR-6731-5p,
hsa-miR-192-3p, hsa-miR-4310, hsa-miR-4710, hsa-miR-4742-5p, hsa-miR-542-3p, hsa-miR-6881-5p, hsa-miR-181a-5p, hsa-miR-4695-5p, hsa-miR-29a-5p, hsa-miR-6794-5p, hsa-miR-6749-3p, hsa-miR-548w, hsa-miR-6841-5p, hsa-miR-6895-5p, hsa-miR-1185-2-3p, hsa-miR-4789-5p, hsa-miR-6797-5p, hsa-miR-32-5p, hsa-miR-4296, hsa-miR-663a, hsa-miR-548am-3p, hsa-miR-3169, hsa-miR-4697-5p, hsa-miR-7160-3p, hsa-miR-8077,
hsa-miR-18a-3p, hsa-miR-100-5p, hsa-miR-6768-5p, hsa-miR-4682, hsa-miR-4652-3p, hsa-miR-5787, hsa-miR-1910-3p, hsa-miR-514b-5p, hsa-miR-548aj-3p, hsa-miR-6508-3p, hsa-miR-3183, hsa-miR-628-5p, hsa-miR-3177-5p, hsa-miR-4463, hsa-miR-23b-5p, hsa-miR-4487, hsa-miR-5193, hsa-miR-3612, hsa-miR-4747-5p, hsa-miR-130b-3p, hsa-miR-202-3p, hsa-miR-126-5p, hsa-miR-8085, hsa-miR-6819-5p, hsa-miR-3681-3p,
hsa-miR-486-3p, hsa-let-7f-5p, hsa-miR-6085, hsa-miR-3180-3p, hsa-miR-1234-3p, hsa-miR-4477a, hsa-miR-485-3p, hsa-miR-548m, hsa-miR-1324, hsa-miR-504-5p, hsa-miR-373-3p, hsa-miR-4761-3p, hsa-miR-455-3p, hsa-miR-6736-3p, hsa-miR-519a-5p, hsa-miR-5588-5p
